T Regulatory (id:593)
Homo sapiens, Enrichr library HuBMAP ASCT plus B augmented w RNAseq Coexpression

Set type: marker genes of a cell type
Resource: https://hubmapconsortium.github.io/ccf-asct-reporter/

Genes (105):
AQP3, CCR6, CD2, CD247, CD28, CD3D, CD3E, CD3G, CD40LG, CD48, CD5, CD6, CD7, CD8B, CD96, CTLA4, CXCR3, FASLG, FOXP3, GIMAP7, GNLY, GPR171, GZMA, GZMB, GZMH,
GZMK, GZMM, ICOS, IL2RB, IL2RG, IL7R, ITK, JAML, KLRB1, LCK, LTB, NCR3, NKG7, P2RY10, PRF1, PTPRCAP, PYHIN1, S1PR4, SH2D1A, SIRPG, SIT1, SLAMF1, SLAMF6, TBX21, THEMIS,
TIGIT, TNFRSF25, TNFRSF4, TNFSF8, TRAC, TRAF3IP3, TRAT1, TRAV12-1, TRAV12-2, TRAV12-3, TRAV13-1, TRAV13-2, TRAV14DV4, TRAV16, TRAV17, TRAV19, TRAV2, TRAV20, TRAV21, TRAV23DV6, TRAV25, TRAV26-1, TRAV29DV5, TRAV3, TRAV4,
TRAV8-1, TRAV8-2, TRAV8-3, TRAV8-4, TRAV8-6, TRAV9-2, TRBC1, TRBC2, TRBV18, TRBV19, TRBV2, TRBV20-1, TRBV27, TRBV29-1, TRBV3-1, TRBV4-1, TRBV5-1, TRBV5-4, TRBV5-6, TRBV6-1, TRBV6-2, TRBV6-5, TRBV6-6, TRBV7-2, TRBV7-8,
TRBV7-9, TRBV9, TRGV10, UBASH3A, ZAP70
